Organism: Homo sapiens
Source: miEAA, miRPathDB Reactome mature

microRNAs (5):
- hsa-miR-361-3p
- hsa-miR-125a-5p
- hsa-miR-6073
- hsa-miR-125b-5p
- hsa-miR-1296-3p

microRNA set: Synthesis of IPs in the nucleus
